Organism: Homo sapiens
Source: Alliance of Genome Resources disease annotations
Evidence codes: IAGP association of genotype and phenotype; IEA electronic annotation

Associated genes (1):
- RLBP1 (retinaldehyde binding protein 1): implicated, IAGP | implicated via orthology, IEA based on Rlbp1 (Mmu), rlbp1a (Dre)

Disease: Bothnia retinal dystrophy
A fundus dystrophy that is characterized by early onset of night blindness and decreased visual acuity that progresses to blindness in early adulthood, has material basis in mutation in RLBP1 gene.
Identifier: DOID:0050683
Synonyms: Vasterbotten dystrophy
Parent terms: is a fundus dystrophy; is a Hereditary Eye Diseases
